# protein tyrosine/threonine phosphatase activity

Organism: Schizosaccharomyces pombe
Source: Gene Ontology annotations
Aspect: molecular function
Evidence codes: IBA biological aspect of ancestor

Catalysis of the reactions: protein threonine phosphate + H2O = protein threonine + phosphate; and protein tyrosine phosphate + H2O = protein tyrosine + phosphate.

Genes annotated directly (1):
- pmp1 (dual-specificity MAP kinase phosphatase Pmp1): enables, IBA

Identifier: GO:0008330
Parent terms: is a phosphoprotein phosphatase activity
